Gene set: Involuntary Quiver
Species: Homo sapiens
Database: Harmonizome dataset DisGeNET Gene-Phenotype Associations
Link: https://www.disgenet.org/browser/0/1/0/C1527384
Set type: phenotype
Association: gene-phenotype associations curated from genetic association studies
Measurement: genetic association by data aggregation from genome-wide association and other genetic association studies

Genes (10):
ADRB2, CYP2D6, CHRM4, ACHE, SCN8A, ATP7A, SPTBN4, ADORA2A, TRH, HTR1A
